Organism: Homo sapiens
Source: TransmiR v3, ChIP-seq

Level 1: binding at a predicted promoter (462):
hsa-mir-12114 hsa-mir-6850 hsa-mir-125b-1 hsa-mir-4520-1 hsa-mir-10a hsa-mir-658 hsa-mir-7846 hsa-mir-8089 hsa-mir-33b hsa-mir-4514 hsa-mir-4478 hsa-mir-3919 hsa-mir-6721 hsa-mir-1228 hsa-mir-3180-5 hsa-mir-3648-2 hsa-mir-6773 hsa-mir-1225 hsa-mir-6738 hsa-mir-558 hsa-let-7d hsa-mir-141 hsa-mir-6764 hsa-mir-4426 hsa-mir-224
hsa-mir-200b hsa-mir-6090 hsa-mir-222 hsa-mir-23b hsa-mir-8071-2 hsa-mir-4754 hsa-mir-1324 hsa-mir-6784 hsa-mir-5692c-2 hsa-mir-6841 hsa-mir-489 hsa-mir-6736 hsa-mir-9898 hsa-mir-4309 hsa-mir-6892 hsa-mir-6777 hsa-mir-4513 hsa-mir-639 hsa-mir-6742 hsa-mir-6510 hsa-mir-6856 hsa-mir-181d hsa-mir-4479 hsa-mir-606 hsa-mir-4477a
hsa-mir-1587 hsa-mir-1199 hsa-mir-6815 hsa-mir-1293 hsa-mir-4635 hsa-mir-4757 hsa-mir-452 hsa-mir-592 hsa-mir-139 hsa-mir-152 hsa-mir-10525 hsa-mir-7978 hsa-mir-1182 hsa-mir-4674 hsa-mir-6833 hsa-mir-10526 hsa-mir-6513 hsa-mir-3927 hsa-mir-1207 hsa-mir-5699 hsa-mir-4279 hsa-let-7a-3 hsa-mir-3159 hsa-mir-9-3 hsa-mir-3126
hsa-mir-31 hsa-mir-626 hsa-mir-210 hsa-mir-6068 hsa-mir-568 hsa-mir-320e hsa-mir-638 hsa-mir-548h-2 hsa-mir-6886 hsa-mir-570 hsa-mir-6074 hsa-mir-4285 hsa-mir-4645 hsa-mir-5703 hsa-mir-1226 hsa-mir-6860 hsa-mir-12122 hsa-mir-8065 hsa-mir-27b hsa-mir-3190 hsa-mir-6888 hsa-mir-3138 hsa-mir-10393 hsa-mir-6740 hsa-mir-3180-1
hsa-mir-7153 hsa-mir-4763 hsa-mir-4758 hsa-mir-4714 hsa-mir-4632 hsa-mir-3972 hsa-mir-10396a hsa-mir-4529 hsa-mir-3180-3 hsa-mir-3124 hsa-mir-4256 hsa-mir-92b hsa-mir-10401 hsa-mir-10527 hsa-mir-597 hsa-mir-4516 hsa-mir-548z hsa-mir-9899 hsa-mir-2110 hsa-mir-4692 hsa-mir-5190 hsa-mir-548u hsa-mir-4298 hsa-mir-4440 hsa-mir-12118
hsa-mir-615 hsa-mir-4315-1 hsa-mir-7848 hsa-mir-3659 hsa-mir-2276 hsa-mir-6508 hsa-mir-7976 hsa-mir-3921 hsa-mir-3194 hsa-mir-5189 hsa-mir-4314 hsa-mir-3926-2 hsa-mir-6881 hsa-mir-6724-1 hsa-mir-3913-2 hsa-mir-670 hsa-mir-27a hsa-mir-4503 hsa-mir-197 hsa-mir-6825 hsa-mir-3158-2 hsa-mir-3188 hsa-mir-181b-2 hsa-mir-6511a-2 hsa-mir-6724-3
hsa-mir-483 hsa-mir-6799 hsa-mir-4498 hsa-mir-330 hsa-mir-3128 hsa-mir-6793 hsa-mir-148b hsa-mir-6814 hsa-mir-26b hsa-mir-1255a hsa-mir-6842 hsa-mir-1305 hsa-mir-6073 hsa-mir-8085 hsa-let-7a-1 hsa-mir-3660 hsa-mir-1302-3 hsa-mir-4522 hsa-mir-6732 hsa-mir-4505 hsa-mir-339 hsa-mir-4660 hsa-mir-4266 hsa-mir-551a hsa-mir-3940
hsa-mir-10399 hsa-mir-5690 hsa-mir-663a hsa-mir-4671 hsa-let-7f-1 hsa-mir-12121 hsa-mir-10394 hsa-mir-1301 hsa-mir-3664 hsa-mir-5787 hsa-mir-548d-2 hsa-mir-2467 hsa-mir-11401 hsa-mir-34c hsa-mir-181c hsa-mir-548ax hsa-mir-12136 hsa-mir-4433a hsa-mir-4492 hsa-mir-4669 hsa-mir-4260 hsa-mir-6132 hsa-mir-30a hsa-mir-548s hsa-mir-5003
hsa-mir-6796 hsa-mir-6893 hsa-mir-6730 hsa-mir-7161 hsa-mir-6080 hsa-mir-4530 hsa-mir-12115 hsa-mir-4681 hsa-mir-3185 hsa-mir-4315-2 hsa-mir-7854 hsa-mir-12119 hsa-mir-371b hsa-mir-3975 hsa-mir-616 hsa-mir-5194 hsa-mir-624 hsa-mir-8087 hsa-mir-5693 hsa-mir-4496 hsa-mir-129-2 hsa-mir-101-2 hsa-mir-1976 hsa-mir-760 hsa-mir-4802
hsa-mir-4795 hsa-mir-4796 hsa-mir-429 hsa-mir-200c hsa-mir-4487 hsa-mir-3164 hsa-mir-7150 hsa-mir-4716 hsa-mir-4640 hsa-mir-190b hsa-mir-1302-5 hsa-mir-3934 hsa-mir-34b hsa-mir-6753 hsa-mir-4633 hsa-mir-296 hsa-mir-6879 hsa-mir-6762 hsa-mir-8057 hsa-mir-8059 hsa-mir-548v hsa-mir-1282 hsa-mir-6504 hsa-mir-603 hsa-mir-4783
hsa-mir-12127 hsa-let-7b hsa-mir-12128 hsa-mir-9986 hsa-mir-548f-1 hsa-mir-4734 hsa-mir-574 hsa-mir-3177 hsa-mir-548f-3 hsa-mir-4746 hsa-mir-6076 hsa-mir-4258 hsa-mir-1302-8 hsa-mir-548q hsa-mir-15a hsa-mir-4744 hsa-mir-7-3 hsa-mir-378e hsa-mir-6077 hsa-mir-1206 hsa-mir-651 hsa-mir-1294 hsa-mir-3680-2 hsa-mir-5689 hsa-mir-4465
hsa-mir-1302-2 hsa-mir-5002 hsa-mir-3140 hsa-mir-1538 hsa-mir-4733 hsa-mir-29b-2 hsa-mir-378d-2 hsa-mir-337 hsa-mir-5004 hsa-mir-3200 hsa-mir-636 hsa-mir-6081 hsa-mir-5698 hsa-mir-4276 hsa-mir-6810 hsa-mir-10392 hsa-mir-2861 hsa-mir-340 hsa-mir-26a-2 hsa-mir-497 hsa-mir-3960 hsa-mir-3143 hsa-mir-619 hsa-mir-195 hsa-mir-3133
hsa-mir-4540 hsa-mir-298 hsa-mir-1302-10 hsa-mir-4710 hsa-mir-9903 hsa-mir-4750 hsa-mir-326 hsa-mir-3918 hsa-mir-3137 hsa-mir-491 hsa-mir-6731 hsa-mir-466 hsa-mir-3619 hsa-mir-6859-2 hsa-mir-4280 hsa-mir-548c hsa-mir-653 hsa-mir-3180-2 hsa-mir-3678 hsa-mir-4429 hsa-mir-4774 hsa-mir-10395 hsa-mir-4761 hsa-mir-8071-1 hsa-mir-181a-2
hsa-mir-3686 hsa-mir-6770-2 hsa-mir-548aw hsa-mir-3615 hsa-mir-1537 hsa-mir-10398 hsa-mir-1237 hsa-mir-212 hsa-mir-4425 hsa-mir-601 hsa-mir-7850 hsa-mir-1908 hsa-mir-1183 hsa-mir-149 hsa-mir-4687 hsa-mir-642a hsa-mir-4444-1 hsa-mir-10397 hsa-mir-3613 hsa-mir-6529 hsa-mir-4690 hsa-mir-3649 hsa-mir-5188 hsa-mir-4499 hsa-mir-4326
hsa-mir-559 hsa-mir-4420 hsa-mir-4520-2 hsa-mir-6859-1 hsa-mir-6883 hsa-let-7g hsa-mir-4476 hsa-mir-3714 hsa-mir-6514 hsa-mir-4793 hsa-mir-1296 hsa-mir-1208 hsa-mir-3925 hsa-mir-564 hsa-mir-4521 hsa-mir-4284 hsa-mir-6828 hsa-mir-1244-1 hsa-mir-5087 hsa-mir-151b hsa-mir-8076 hsa-mir-3196 hsa-mir-4663 hsa-mir-345 hsa-mir-8066
hsa-mir-10396b hsa-mir-153-1 hsa-mir-7-2 hsa-mir-1179 hsa-mir-4737 hsa-mir-4477b hsa-mir-23a hsa-mir-7847 hsa-mir-6724-4 hsa-mir-6829 hsa-mir-4312 hsa-mir-508 hsa-mir-3148 hsa-mir-4296 hsa-mir-4751 hsa-mir-3684 hsa-mir-4667 hsa-mir-1204 hsa-mir-29c hsa-mir-486-1 hsa-mir-24-2 hsa-mir-6737 hsa-mir-3944 hsa-mir-1271 hsa-mir-24-1
hsa-mir-16-1 hsa-mir-3183 hsa-mir-5700 hsa-mir-3939 hsa-mir-3907 hsa-mir-3155a hsa-mir-4677 hsa-mir-4648 hsa-mir-3180-4 hsa-mir-4726 hsa-mir-6891 hsa-mir-3197 hsa-mir-4712 hsa-mir-3652 hsa-mir-4748 hsa-mir-378h hsa-mir-6083 hsa-mir-4641 hsa-mir-4672 hsa-mir-4301 hsa-mir-1252 hsa-mir-335 hsa-mir-6880 hsa-mir-3178 hsa-mir-6871
hsa-mir-7844 hsa-mir-548k hsa-mir-6506 hsa-mir-4728 hsa-mir-3661 hsa-mir-6746 hsa-mir-6724-2 hsa-mir-8083 hsa-mir-4310 hsa-mir-583 hsa-mir-661 hsa-mir-1184-1 hsa-mir-4666a hsa-mir-3614 hsa-mir-146b hsa-mir-221 hsa-mir-3913-1 hsa-mir-4688 hsa-mir-3139 hsa-mir-4768 hsa-mir-103a-1 hsa-mir-3648-1 hsa-mir-4673 hsa-mir-4441 hsa-mir-34a
hsa-mir-200a hsa-mir-4526 hsa-mir-4308 hsa-mir-7705 hsa-mir-4638 hsa-mir-5584 hsa-mir-3184 hsa-mir-1205 hsa-mir-132 hsa-mir-1244-2 hsa-mir-665 hsa-mir-4311

Level 2: binding at a promoter supported by high-throughput data (363):
hsa-let-7a-2, hsa-let-7e, hsa-let-7f-2, hsa-let-7i, hsa-mir-100, hsa-mir-103a-2, hsa-mir-106b, hsa-mir-107, hsa-mir-1178, hsa-mir-1180, hsa-mir-1181, hsa-mir-1227, hsa-mir-1236, hsa-mir-1243, hsa-mir-1248, hsa-mir-1253, hsa-mir-1254-1, hsa-mir-1256, hsa-mir-125a, hsa-mir-1273d, hsa-mir-1277, hsa-mir-1278, hsa-mir-1281, hsa-mir-1285-1, hsa-mir-1287,
hsa-mir-1288, hsa-mir-1289-1, hsa-mir-1291, hsa-mir-1302-11, hsa-mir-1302-4, hsa-mir-1303, hsa-mir-1304, hsa-mir-1306, hsa-mir-1307, hsa-mir-130b, hsa-mir-1322, hsa-mir-1343, hsa-mir-138-1, hsa-mir-146a, hsa-mir-1539, hsa-mir-15b, hsa-mir-16-2, hsa-mir-1825, hsa-mir-186, hsa-mir-188, hsa-mir-191, hsa-mir-1914, hsa-mir-1915, hsa-mir-21, hsa-mir-2116,
hsa-mir-2117, hsa-mir-2277, hsa-mir-2278, hsa-mir-25, hsa-mir-2909, hsa-mir-301b, hsa-mir-3064, hsa-mir-30b, hsa-mir-30c-1, hsa-mir-30d, hsa-mir-30e, hsa-mir-3115, hsa-mir-3121, hsa-mir-3122, hsa-mir-3127, hsa-mir-3130-2, hsa-mir-3134, hsa-mir-3136, hsa-mir-3142, hsa-mir-3146, hsa-mir-3150a, hsa-mir-3153, hsa-mir-3157, hsa-mir-3158-1, hsa-mir-3160-1,
hsa-mir-3163, hsa-mir-3165, hsa-mir-3173, hsa-mir-3181, hsa-mir-3189, hsa-mir-3191, hsa-mir-3192, hsa-mir-3193, hsa-mir-3198-2, hsa-mir-3199-2, hsa-mir-32, hsa-mir-320a, hsa-mir-320b-2, hsa-mir-324, hsa-mir-33a, hsa-mir-3605, hsa-mir-3607, hsa-mir-361, hsa-mir-3610, hsa-mir-3611, hsa-mir-3618, hsa-mir-362, hsa-mir-3651, hsa-mir-3654, hsa-mir-3655,
hsa-mir-3656, hsa-mir-3662, hsa-mir-3677, hsa-mir-3679, hsa-mir-378j, hsa-mir-3912, hsa-mir-3922, hsa-mir-423, hsa-mir-425, hsa-mir-4263, hsa-mir-4295, hsa-mir-4329, hsa-mir-4422, hsa-mir-4434, hsa-mir-4435-1, hsa-mir-4435-2, hsa-mir-4448, hsa-mir-4451, hsa-mir-4452, hsa-mir-4457, hsa-mir-4458, hsa-mir-4461, hsa-mir-4470, hsa-mir-4482, hsa-mir-4485,
hsa-mir-4489, hsa-mir-4500, hsa-mir-4506, hsa-mir-4511, hsa-mir-4512, hsa-mir-4515, hsa-mir-4517, hsa-mir-4523, hsa-mir-4534, hsa-mir-4639, hsa-mir-4642, hsa-mir-4644, hsa-mir-4646, hsa-mir-4651, hsa-mir-4653, hsa-mir-4655, hsa-mir-4657, hsa-mir-4658, hsa-mir-4664, hsa-mir-4665, hsa-mir-4680, hsa-mir-4691, hsa-mir-4706, hsa-mir-4707, hsa-mir-4709,
hsa-mir-4720, hsa-mir-4721, hsa-mir-4723, hsa-mir-4727, hsa-mir-4730, hsa-mir-4731, hsa-mir-4738, hsa-mir-4741, hsa-mir-4742, hsa-mir-4745, hsa-mir-4755, hsa-mir-4756, hsa-mir-4765, hsa-mir-4769, hsa-mir-4771-2, hsa-mir-4775, hsa-mir-4779, hsa-mir-4781, hsa-mir-4782, hsa-mir-4784, hsa-mir-4799, hsa-mir-4803, hsa-mir-4804, hsa-mir-484, hsa-mir-499a,
hsa-mir-5001, hsa-mir-5006, hsa-mir-5009, hsa-mir-500a, hsa-mir-500b, hsa-mir-501, hsa-mir-502, hsa-mir-5047, hsa-mir-5088, hsa-mir-5089, hsa-mir-5091, hsa-mir-5094, hsa-mir-5096, hsa-mir-532, hsa-mir-544b, hsa-mir-548a-3, hsa-mir-548al, hsa-mir-548am, hsa-mir-548an, hsa-mir-548d-1, hsa-mir-548e, hsa-mir-548l, hsa-mir-548o-2, hsa-mir-550a-1, hsa-mir-550a-2,
hsa-mir-551b, hsa-mir-553, hsa-mir-554, hsa-mir-555, hsa-mir-5582, hsa-mir-5585, hsa-mir-567, hsa-mir-5682, hsa-mir-5692b, hsa-mir-5695, hsa-mir-5697, hsa-mir-5702, hsa-mir-5706, hsa-mir-577, hsa-mir-580, hsa-mir-582, hsa-mir-584, hsa-mir-588, hsa-mir-589, hsa-mir-590, hsa-mir-591, hsa-mir-593, hsa-mir-600, hsa-mir-604, hsa-mir-611,
hsa-mir-612, hsa-mir-6125, hsa-mir-613, hsa-mir-6133, hsa-mir-614, hsa-mir-621, hsa-mir-627, hsa-mir-628, hsa-mir-630, hsa-mir-632, hsa-mir-637, hsa-mir-641, hsa-mir-644a, hsa-mir-647, hsa-mir-6501, hsa-mir-6505, hsa-mir-6511a-1, hsa-mir-6511b-1, hsa-mir-6511b-2, hsa-mir-6515, hsa-mir-6516, hsa-mir-659, hsa-mir-660, hsa-mir-664a, hsa-mir-664b,
hsa-mir-671, hsa-mir-6719, hsa-mir-6723, hsa-mir-6729, hsa-mir-6733, hsa-mir-6735, hsa-mir-6739, hsa-mir-6743, hsa-mir-6747, hsa-mir-6748, hsa-mir-6749, hsa-mir-6750, hsa-mir-6751, hsa-mir-6752, hsa-mir-6754, hsa-mir-6755, hsa-mir-6758, hsa-mir-6759, hsa-mir-6766, hsa-mir-6768, hsa-mir-6770-1, hsa-mir-6770-3, hsa-mir-6771, hsa-mir-6775, hsa-mir-6776,
hsa-mir-6778, hsa-mir-6780b, hsa-mir-6781, hsa-mir-6783, hsa-mir-6786, hsa-mir-6789, hsa-mir-6797, hsa-mir-6798, hsa-mir-6800, hsa-mir-6801, hsa-mir-6802, hsa-mir-6803, hsa-mir-6804, hsa-mir-6805, hsa-mir-6806, hsa-mir-6807, hsa-mir-6812, hsa-mir-6817, hsa-mir-6819, hsa-mir-6820, hsa-mir-6823, hsa-mir-6824, hsa-mir-6826, hsa-mir-6831, hsa-mir-6832,
hsa-mir-6837, hsa-mir-6838, hsa-mir-6839, hsa-mir-6840, hsa-mir-6843, hsa-mir-6844, hsa-mir-6847, hsa-mir-6851, hsa-mir-6852, hsa-mir-6853, hsa-mir-6854, hsa-mir-6857, hsa-mir-6859-3, hsa-mir-6862-1, hsa-mir-6862-2, hsa-mir-6866, hsa-mir-6868, hsa-mir-6872, hsa-mir-6874, hsa-mir-6875, hsa-mir-6877, hsa-mir-6878, hsa-mir-6884, hsa-mir-6889, hsa-mir-6890,
hsa-mir-6894, hsa-mir-6895, hsa-mir-7-1, hsa-mir-7109, hsa-mir-711, hsa-mir-7110, hsa-mir-7111, hsa-mir-7113, hsa-mir-761, hsa-mir-762, hsa-mir-7641-2, hsa-mir-766, hsa-mir-769, hsa-mir-7706, hsa-mir-7851, hsa-mir-7853, hsa-mir-7856, hsa-mir-8072, hsa-mir-8077, hsa-mir-8082, hsa-mir-8086, hsa-mir-877, hsa-mir-93, hsa-mir-933, hsa-mir-935,
hsa-mir-936, hsa-mir-937, hsa-mir-938, hsa-mir-940, hsa-mir-941-1, hsa-mir-941-2, hsa-mir-941-3, hsa-mir-941-4, hsa-mir-941-5, hsa-mir-942, hsa-mir-943, hsa-mir-98, hsa-mir-99b

Transcription factor: TP53 (tumor protein p53)
